Betahistine H1-Antihistamine Action
Rattus norvegicus, PathWhiz, Enrichment Map gene sets

Identifier: PW061694
Note: members projected from human orthologs

Genes (7):
Plcb1, Gnb1, Hrh1, Prkcb, Itpr1, Gnaq, Nfkb1
